# N-acyltransferase activity (GO:0016410)

Organism: Drosophila melanogaster
Source: FlyEnrichr library GO Molecular Function 2018
Set type: genes annotated to a Gene Ontology molecular function

Genes (13):
AANATL2, AANATL3, AANATL5, AANATL6, AgmNAT, CG17375, CG31493, CG4210, Gbp2, Gnpnat, Nmt, san, schlank
